Relations of Homo sapiens PSME4 in curated interaction databases, through Pathway Commons

PSME4 interacts with A1BG (IntAct/BioGRID) [PMID 28514442, 33961781]; ADRM1 (BioGRID) [PMID 27114451]; AMFR (IntAct/BioGRID) [PMID 22119785]; ARHGEF10 (BioGRID) [PMID 22863883]; ATG14 (BioGRID) [PMID 35271311]; CALCOCO2 (IntAct/BioGRID) [PMID 25416956]; CD6 (BioGRID) [PMID 33961781]; COPS5 (IntAct/BioGRID) [PMID 21145461]; CUL4A (BioGRID) [PMID 32235678]; DDX3X (BioGRID) [PMID 26344197]; EXD3 (BioGRID) [PMID 33961781]; FBXL17 (BioGRID) [PMID 31560077]; FDPS (IntAct/BioGRID) [PMID 28514442, 33961781]; GEMIN5 (BioGRID) [PMID 35831314]; GTF3C4 (BioGRID) [PMID 33961781]; H4C1 (IntAct/BioGRID) [PMID 23706739, 32447347]; H4C11 (IntAct/BioGRID) [PMID 23706739, 32447347]; H4C12 (IntAct/BioGRID) [PMID 23706739, 32447347]; H4C13 (IntAct/BioGRID) [PMID 23706739, 32447347]; H4C14 (IntAct/BioGRID) [PMID 23706739, 32447347]; H4C15 (IntAct/BioGRID) [PMID 23706739, 32447347]; H4C16 (IntAct/BioGRID) [PMID 23706739, 32447347]; H4C2 (IntAct/BioGRID) [PMID 23706739, 32447347]; H4C3 (IntAct/BioGRID) [PMID 23706739, 32447347]; H4C4 (IntAct/BioGRID) [PMID 23706739, 32447347].
PSME4 interacts with H4C5 (IntAct/BioGRID) [PMID 23706739, 32447347]; H4C6 (IntAct/BioGRID) [PMID 23706739, 32447347]; H4C8 (IntAct/BioGRID) [PMID 23706739, 32447347]; H4C9 (IntAct/BioGRID) [PMID 23706739, 32447347]; HNRNPH1 (BioGRID) [PMID 26760575]; HOXA13 (BioGRID) [PMID 35271311]; HTT (BioGRID) [PMID 33233776]; ISL2 (BioGRID) [PMID 33961781]; JUN (IntAct) [PMID 25609649]; KLHL10 (IntAct/BioGRID) [PMID 28514442, 33961781]; KYNU (BioGRID) [PMID 33961781]; LYPD6B (BioGRID) [PMID 33961781]; MBL2 (BioGRID) [PMID 33961781]; MORF4L2 (BioGRID) [PMID 35831314]; MTNR1A (IntAct/BioGRID) [PMID 26514267]; MYC (IntAct/BioGRID) [PMID 17314511, 29467282]; NMB (BioGRID) [PMID 33961781]; NTRK1 (BioGRID) [PMID 25921289]; NUTM1 (IntAct/BioGRID) [PMID 25416956]; PAWR (BioGRID) [PMID 35831314]; PRKN (BioGRID) [PMID 35256949]; PSMA1 (IntAct/BioGRID) [PMID 26186194, 26344197, 28514442, 33961781, 35271311]; PSMA2 (BioGRID) [PMID 19193609, 22863883, 33961781, 35271311]; PSMA3 (BioGRID) [PMID 26344197, 35271311]; PSMA4 (BioGRID) [PMID 22863883, 33961781, 35271311].
PSME4 interacts with PSMA5 (BioGRID) [PMID 22863883, 26344197, 33961781, 35271311]; PSMA6 (BioGRID) [PMID 35271311]; PSMA7 (BioGRID) [PMID 22863883, 33961781, 35271311]; PSMB1 (IntAct/BioGRID) [PMID 22863883, 28514442, 33961781, 35271311]; PSMB2 (IntAct/BioGRID) [PMID 28514442, 33961781, 35271311]; PSMB3 (IntAct/BioGRID) [PMID 22863883, 28514442, 33961781, 35271311]; PSMB4 (IntAct/BioGRID) [PMID 26186194, 28514442, 33961781, 35271311]; PSMB5 (BioGRID) [PMID 33961781, 35271311]; PSMB6 (BioGRID) [PMID 26344197, 35271311]; PSMB7 (IntAct/BioGRID) [PMID 26186194, 28514442, 33961781, 35271311]; PSMB8 (BioGRID) [PMID 33961781]; PSMB9 (IntAct/BioGRID) [PMID 26186194, 28514442, 33961781]; PSMC1 (BioGRID) [PMID 35271311]; PSMC2 (BioGRID) [PMID 35271311]; PSMC3 (BioGRID) [PMID 35271311]; PSMC4 (BioGRID) [PMID 35271311]; PSMC5 (BioGRID) [PMID 35271311]; PSMC6 (IntAct/DIP/BioGRID) [PMID 18845680, 35271311]; PSMD1 (BioGRID) [PMID 35271311]; PSMD11 (BioGRID) [PMID 35271311]; PSMD12 (BioGRID) [PMID 35271311]; PSMD13 (BioGRID) [PMID 35271311]; PSMD14 (BioGRID) [PMID 17323924, 28821611, 35530310]; PSMD2 (BioGRID) [PMID 35271311]; PSMD3 (BioGRID) [PMID 26344197, 35271311].
PSME4 interacts with PSMD4 (BioGRID) [PMID 27114451, 35271311]; PSMD6 (BioGRID) [PMID 35271311]; PSME1 (BioGRID) [PMID 35271311]; PSMG1 (BioGRID) [PMID 35271311]; RABGGTA (BioGRID) [PMID 35831314]; RAD23A (BioGRID) [PMID 19013454]; RUFY1 (BioGRID) [PMID 22863883]; SART3 (BioGRID) [PMID 22863883]; SEM1 (IntAct/BioGRID) [PMID 24811749, 35271311]; SEPTIN10 (BioGRID) [PMID 22863883]; SLX1A (IntAct/BioGRID) [PMID 28514442, 33961781]; SLX1B (IntAct/BioGRID) [PMID 28514442, 33961781]; SMAD4 (BioGRID) [PMID 31932471]; TAF7L (IntAct/BioGRID) [PMID 28514442, 33961781]; TBC1D23 (BioGRID) [PMID 35831314]; THNSL1 (BioGRID) [PMID 35831314]; TMCO6 (BioGRID) [PMID 33961781]; TOP3B (BioGRID) [PMID 35748872]; TRIM67 (BioGRID) [PMID 36215168]; TTI1 (BioGRID) [PMID 22863883]; UBE3A (BioGRID) [PMID 22645313, 30257870]; UBE3C (BioGRID) [PMID 35271311]; UCHL5 (BioGRID) [PMID 34761751, 35271311]; VIRMA (BioGRID) [PMID 29507755]; VPS35 (BioGRID) [PMID 35831314].
PSME4 interacts with WDR5 (IntAct/BioGRID) [PMID 26496610]; ZRANB1 (BioGRID) [PMID 33853758].